PMC5689001-supp 061432.117 Supplemental Table 1.xlsx-A Seq KD Cassette exons-Unnamed 1 AR
Homo sapiens, Enrichr library Rummagene transcription factors

Study: PMC5689001
Set type: gene sets mined from supplementary tables of open-access papers
Resource: https://rummagene.com/

Genes (710):
AAAS, ABCB8, ABCD4, ABI1, ABI2, ACAA1, ACAT1, ACIN1, ACLY, ACTR6, ADD1, ADD3, ADORA2A, AFDN, AGAP3, AGPAT2, AGPAT4, AHI1, AKAP17A, AKAP17BP, AKAP8L, AKIP1, AKR1A1, AKR7A2, AKR7A3,
AKR7L, AKT2, ALKBH2, AMFR, AMY1A, AMY1B, AMY1C, AMY2A, AMY2B, AMZ2, ANAPC11, ANGEL2, ANKHD1, ANKHD1-EIF4EBP3, ANKRD17, ANLN, AP5M1, APP, ARFIP1, ARHGAP17, ARID4B, ARMC10, ARNT, ASCC2, ATF2,
ATG12, ATG4A, ATG5, ATP6V0B, ATP6V1H, ATXN2, ATXN2L, AURKB, AZIN1, B4GALT4, BAK1, BAZ1A, BCKDK, BCL2L12, BCL2L13, BCLAF1, BCOR, BCS1L, BEX4, BLZF1, BPTF, BRD2, BRD8, BTBD10, CABIN1,
CAD, CALCOCO1, CALD1, CAMTA1, CASP2, CAT, CBY1, CCAR1, CCDC25, CCDC50, CCNB1, CCNH, CD164, CD46, CD47, CDADC1, CDC25A, CDC25C, CDC42, CDK10, CENPE, CENPN, CENPO, CEP164, CEP43,
CEP57, CEP63, CEP78, CERT1, CGGBP1, CHEK2, CHTOP, CHURC1, CIAO3, CIAPIN1, CIRBP, CIZ1, CKLF, CLK1, CLK2, CLK4, CLN3, CLPB, CLSTN1, CMAS, CMPK1, CMTM7, CNOT10, CNOT4, CNOT9,
CNPY3, COA8, COPS7A, COQ6, CORO1B, COX16, CPNE1, CRBN, CRLS1, CRTC2, CRYZ, CSDE1, CSNK1D, CSNK1G3, CSPP1, DAP3, DAXX, DCAF10, DCTN2, DCTN3, DDB2, DDX11, DDX11L8, DDX12P, DDX46,
DDX50, DENND4A, DEPDC1, DEPDC1B, DGCR6, DGCR6L, DHDDS, DHPS, DHX33, DHX36, DHX9, DIS3, DMAC2, DNAJC5, DOLPP1, DONSON, DPH2, DPH5, DPH7, DRC4, DST, DTL, DUS4L, DUSP16, E2F6,
ECHDC1, ECT2, EDRF1, EEF1D, EHBP1, EIF3L, EIF4A2, EIF4E2, EIF4G1, EIF4G2, EIF4H, ELK1, ELOC, ELOVL1, ELP2, ELP5, EMC1, EMC4, EPB41, EPHB4, ERBIN, ERCC1, ERI3, ERLEC1, ERP29,
EWSR1, EXO1, EXOC7, EXOSC1, EYA3, EZH2, FAIM, FAM13B, FAM156A, FAM156B, FAM204A, FANCG, FERMT2, FGFR1OP2, FGFR3, FHL1, FIP1L1, FLAD1, FLNB, FMR1, FNBP4, FOXM1, FOXRED1, FXR1, FZD6,
GALK2, GANAB, GAPVD1, GATD3, GBA1, GDI2, GFM2, GGA3, GGCT, GLMN, GLMP, GNPDA1, GOLGA4, GPATCH4, GPBP1, GPBP1L1, GSE1, GSK3B, GSTK1, GTF2H2, GTF2H2C, GTF2H2C_2, GTF2I, GTF3A, GTPBP8,
GUSB, GYG1, HACL1, HAUS2, HAUS4, HAUS7, HCFC2, HDAC8, HDDC2, HEATR1, HEMK2, HIRIP3, HMCES, HMGA1, HMGCR, HMMR, HNRNPD, HNRNPDL, HNRNPH1, HNRNPR, HPS1, HPS4, HROB, HSD17B10, HSF2,
HTRA2, IAH1, IFT20, IFT22, IFT52, IKBKG, ILRUN, IMPA1, ING4, INIP, INO80E, INSIG1, INSIG2, INTS13, INTS8, IQCB1, ITGB3BP, ITPRID2, IVNS1ABP, JPT2, KANSL2, KANSL3, KAT7, KATNA1, KDM5C,
KDM6A, KIAA1191, KIF23, KIF2C, KLC1, KLHDC3, KLHL12, KLHL8, KMT5B, KNSTRN, KTN1, LAMTOR2, LARP1B, LENG8, LETMD1, LGMN, LIN9, LMAN2L, LONP2, LRIF1, LRR1, LTA4H, LYPLAL1, MACROH2A1, MAD2L1,
MADD, MAGOH, MANEAL, MAP3K7, MAP4, MAP4K4, MAPK3, MARCHF7, MARK1, MARK2, MARK3, MAX, MBD1, MCAT, MCCC2, MCM3, MCRS1, MDH1, MED31, MELK, METTL15, METTL15P1, METTL22, MFF, MFN1,
MGME1, MIF4GD, MIS12, MITD1, MKI67, MKKS, MKNK1, MORF4L2, MOSPD1, MPI, MRPL33, MRPL48, MRPL49, MRPS18A, MRRF, MSTO1, MTA1, MTERF4, MTFP1, MTMR14, MTO1, MTRR, MTX1, MTX3, MVK,
MYG1, NAA25, NADK, NAP1L1, NASP, NCAPG2, NDRG3, NEMF, NETO2, NF2, NFE2L1, NGLY1, NIPA2, NIPSNAP2, NKIRAS2, NPM1, NPTN, NQO2, NR1D2, NRDC, NRDE2, NSL1, NSUN2, NT5C2, NT5DC2,
NTPCR, NUBP2, NUDT2, NUMB, NUP54, NUP85, OAT, ODF2, ODR4, OFD1, OGT, ORMDL1, OS9, OSBP, OXNAD1, PABIR2, PABPC4, PACRGL, PACSIN2, PAQR3, PARL, PATL1, PCBP2, PCGF3, PCK2,
PCM1, PCSK7, PDXDC1, PDXDC2P, PEF1, PEX11A, PEX19, PGS1, PHF3, PHF8, PHTF2, PI4KB, PICALM, PIGF, PIGT, PIP5K1A, PITPNB, PLEKHA1, PLEKHB2, PLEKHM2, PMPCA, PNISR, POGZ, POLDIP3, POLR1B,
POLR1C, POP5, PPHLN1, PPIA, PPP1R12A, PPP2R3C, PPP2R5D, PPP2R5E, PPP4C, PPP4R1, PPP4R2, PPP4R3A, PPP6C, PPP6R3, PPWD1, PQBP1, PRDM2, PREB, PRELID3B, PRKAR1A, PROSER1, PRPF39, PRPSAP2, PRR3, PRR5,
PRRC2B, PRUNE1, PSAT1, PSMA5, PSMD9, PSMG1, PTBP1, PTBP2, PTGR2, PTP4A2, PTPMT1, PTPRF, PUF60, PYCR1, PYCR2, R3HDM1, R3HDM4, RAB29, RAB9A, RABGEF1, RAD1, RAD23A, RAD51, RALY, RANGRF,
RBM10, RBM15, RBM27, RBM34, RBM39, RBM5, RBPJ, RCHY1, REPIN1, REPS1, REV3L, RFXANK, RHBDD2, RHOC, RHOT1, RIF1, RIPK2, RIT1, RITA1, RNF10, RNF14, RNF146, RNF41, RNH1, RO60,
RPE, RPEL1, RPLP1, RPP14, RPP30, RPP40, RPS24, RSRC2, RTF2, RWDD1, SAP30BP, SAT1, SCAF11, SCFD1, SCMH1, SCOC, SCP2, SDHC, SEC11A, SENP1, SENP6, SETD5, SETDB1, SF1, SGO1,
SHARPIN, SHMT1, SHMT2, SIN3B, SKA3, SLC25A25, SLC30A5, SLC35B2, SLC35B3, SLC7A6, SLMAP, SMAD2, SMARCAL1, SMN1, SMN2, SMPD4, SNAPIN, SNX14, SPRTN, SRCAP, SREK1, SRP19, SRP68, SRPRA, SRRM1,
SRSF10, SRSF7, SS18, STAG1, STARD3NL, STAU1, STK16, STRBP, STYXL1, SUCLA2, SUMF2, SUPT20H, SUV39H2, SYNGR2, TAF11, TAF1A, TAF1B, TAMM41, TARBP2, TAX1BP3, TBC1D23, TBC1D31, TBC1D7, TBCE, TBX3,
TCEAL8, TCF12, TCOF1, TDP1, TFCP2, TFDP1, TFDP3, THAP1, THOC5, THUMPD2, THYN1, TIMM23, TIMM23B, TIMM8B, TIMM9, TMEM126A, TMEM126B, TMEM147, TMEM214, TMEM50A, TNRC6A, TOR2A, TP53BP1, TPD52L2, TPRA1,
TRAPPC1, TRAPPC3, TREX1, TRIM33, TRIP10, TRIP12, TRIT1, TRMT1, TRMU, TRNAU1AP, TRO, TSFM, TSG101, TTC8, TTC9C, TTI2, TUBE1, TUBGCP4, TXNRD1, U2AF1, UBA3, UBE2K, UBP1, UBQLN1, UBR3,
UBTF, UBXN8, UCHL5, UCK1, UIMC1, USF2, USP10, USP15, USP19, USP4, USP54, VAMP7, VAPB, VARS2, VPS26C, VPS37A, VTI1B, WAC, WARS1, WASF1, WASF2, WASHC2A, WASHC2C, WBP2, WDCP,
WDHD1, WDR35, WDR36, WDR74, WHR1, WNK1, XPA, XPC, XPNPEP3, XPOT, XRN2, YAP1, YLPM1, YTHDF1, ZC3H14, ZC3H18, ZCCHC10, ZDHHC16, ZDHHC17, ZFAND1, ZFAND5, ZFAND6, ZFYVE9, ZNF207, ZNF317,
ZNF384, ZNF410, ZNF512, ZNG1A, ZNG1B, ZNG1C, ZNG1E, ZNG1F, ZNHIT3, ZYX
